Organism: Homo sapiens
Source: Enrichr library Orphanet Augmented 2021
Set type: genes associated with a disease
Resource: http://www.orphadata.org/

Genes (101):
TPM2, DAB2IP, PTPN21, PPFIBP1, DKK3, COL4A2, PCDHGC3, COL5A2, RAET1G, AHNAK2, CCN2, MXRA7, AMOTL2, TBX18, BNC1, SRPX2, TANC1, TNFAIP1, GNG12, COL12A1, HSPG2, ARHGAP29, CHST3, FOXC2, EMP1,
EFEMP1, PARVA, AFAP1L1, ARSJ, STARD13, RND3, DDR2, LAMB1, CNOT12, IFNWP19, SYDE1, GPC1, ADAMTSL1, ADGRL4, SRPX, EPAS1, S100A16, WWTR1, AMOTL1, PLSCR4, RBFOX2, JCAD, PLAT, LHFPL6, ANTXR1,
CCN1, LOXL2, TGFB2, IGFBP6, PTHLH, ARHGAP23, ROBO4, SNAI2, KIRREL1, CYP26B1, FAT4, CRIM1, LTBP2, FLNC, LOX, HTRA1, FRMD6, MSRB3, FKBP9, CHSY3, COL16A1, NUAK1, DST, FAP, SYNPO,
CAV1, EGFR, TNS2, FOXL1, NNMT, RAB11FIP5, SCARA3, VEGFC, BMP1, MAP4, ITGA3, GAS6, FBN1, COL4A1, GJA1, EHD2, SYNC, THSD1, CAV2, GLRB, FSTL1, SMTN, NTN4, CAVIN1, PALLD,
ARHGEF17

Set: Non-immune hydrops fetalis ORPHA:363999
